Gene list: DAPK1
Species: Homo sapiens
Database: Harmonizome dataset PhosphoSitePlus Substrates of Kinases
Description: death-associated protein kinase 1. Death-associated protein kinase 1 is a positive mediator of gamma-interferon induced programmed cell death. DAPK1 encodes a structurally unique 160-kD calmodulin dependent serine-threonine kinase that carries 8 ankyrin repeats and 2 putative P-loop consensus sites. It is a tumor suppressor candidate. Alternative splicing results in multiple transcript variants. [provided by RefSeq, Dec 2013] (NCBI Entrez Gene Database, 1612)
Link: http://www.ncbi.nlm.nih.gov/gene/1612
Set type: kinase
Association: substrate-kinase associations from low-throughput or high-throughput phosphoproteomics data
Measurement: association by data aggregation

Genes (11):
- HSF1 (heat shock transcription factor 1)
- CAMKK2 (calcium/calmodulin dependent protein kinase kinase 2)
- TPM1 (tropomyosin 1)
- RPL13A (ribosomal protein L13a)
- DAPK1 (death associated protein kinase 1)
- TP53 (tumor protein p53)
- PIN1 (peptidylprolyl cis/trans isomerase, NIMA-interacting 1)
- MCM3 (minichromosome maintenance complex component 3)
- MYL12B (myosin light chain 12B)
- BECN1 (beclin 1)
- GRIN2B (glutamate ionotropic receptor NMDA type subunit 2B)
